Compound: PD091589
Species: Homo sapiens
Database: Probes & Drugs

Targets (4):
- DRD1 (dopamine receptor D1): biochemical pActivity 5.25
- DRD2 (dopamine receptor D2): biochemical pActivity 6.33
- HTR1A (5-hydroxytryptamine receptor 1A): biochemical pActivity 7.8
- HTR2A (5-hydroxytryptamine receptor 2A): biochemical pActivity 7.1
